Organism: Homo sapiens
Source: Enrichr library Rummagene transcription factors
Set type: gene sets mined from supplementary tables of open-access papers
Resource: https://rummagene.com/

Genes (905):
B3GNT5, CCDC169, COA7, ITPKB, PSD4, VSTM5, BDH1, ABR, KLHL41, LRRC43, SPATA4, GAL3ST4, GMEB2, RABEPK, LIPG, PPP4R4, DHRS3, PFKP, SLC43A2, MYO5C, WDR35, PAX2, ANKMY1, SKIC8, ZFHX4,
TNFRSF21, LMNA, DNAI3, DNAJB9, SLC22A5, PRICKLE3, OSBPL2, TNRC18, CAST, IFT81, TBCCD1, SOX11, POPDC2, NEK10, FANK1, ALG14, AGTPBP1, ITPR3, STXBP5L, NSD1, KPNA4, CRABP2, CCPG1, DZIP1L, TMEM63B,
KANK3, YY1, SPSB4, TEKT3, CHST14, FREM3, EEFSEC, DCUN1D5, DLG1, MAP2, CFAP97, FHL3, CFAP251, SPARC, FBXL22, SLC7A5, SEMA4D, TTLL13, MNS1, TMEM18, EPHA4, CDC14A, RNF157, TEX26, FSIP1,
FMN1, PRIMPOL, PFN2, RO60, CCDC150, E2F7, RHBDL3, ABCC3, RGS22, UQCRQ, WDR77, STON2, RCC1L, PLCB3, BCL7A, SPTAN1, CEP57L1, DR1, HCK, XRRA1, IRAK4, MDH1B, SURF4, SHROOM3, MGAT1,
ZYG11B, GSK3A, FZD6, LPCAT4, NOD1, CFAP44, CEP112, TMEM64, CRYBG3, GALNT18, SLC5A6, LRP2BP, TPRN, RFX2, BGN, DAGLA, EPHX2, SNRPGP15, RASGRP4, CFAP58, SAXO6, RANBP3L, WDR93, NSMF, CPSF1,
ABHD16A, DOP1A, PLXNB3, JKAMP, N4BP3, CETN3, RNF183, TBC1D2B, OSBPL9, ARHGEF10L, SH2D3C, EGFR, ACO2, HHIPL1, AMOTL2, PWWP2A, AAMP, PHF23, MYZAP, ZNF585A, WDPCP, KIAA0586, CFAP65, CCDC60, ORC4,
SLC2A13, GRK6, RAB36, SMPDL3A, DNAH2, LSM4, NSMCE2, IRS2, SLC26A11, APLP1, HYDIN, RHOBTB2, SHROOM1, SLC25A24, RASAL2, EIF1, KIAA0319L, PFDN6, GPR156, ARHGEF18, LY6G6C, NCALD, RREB1, DNASE1L3, CCDC87,
HEXIM1, TBC1D9, GATAD2A, BMAL1, PTBP3, TBR1, SPTSSB, LRRIQ3, TUFT1, UBQLN4, GTF3C2, FRY, SPTBN2, OVOL1, ATF6, GGNBP2, DIXDC1, ELAVL3, BEND5, THEM4, CCSER1, MYL6, POC1B, CRAMP1, DRC11,
KIZ, TFAP2A, CCDC85C, IFT54, IKZF2, SYT5, RABL2B, DNMT1, ZNF420, CDKL5, CADM4, TRIM37, CNNM2, ABCA1, POLR2F, MPV17L2, RSPH10B2, CFP, CDKN1B, OGFR, EFHD1, TTC22, TTBK2, DCP1B, RAPGEF1,
AFAP1, CARMIL1, TBC1D5, EEIG2, TULP3, ZBED6, RAB27B, ARHGAP42, TNS1, CCDC33, CHD9, SLC25A45, P3H4, MXI1, DRC8, TEP1, KLF2, NTF4, ELF1, MSX1, RASEF, MAGI1, SLC12A8, GOLM1, FURIN,
NPEPPS, TSPAN33, GNS, IL17RE, TANC1, SYNE1, FANCD2, HNRNPDL, GLO1, TNK2, TMED7-TICAM2, KRT222, SPEG, PACRG, PITX1, ARNT, FLNA, HOXA3, SPG7, SNRPG, RABL2A, SLC19A1, DNAAF19, ALCAM, ARMC3,
NEMP1, MOCS3, TTC39A, WDR5, DNAH1, KIF9, CTCF, IL17RD, HTT, MXD1, PHYHD1, CPSF4, NUMBL, SNX13, CA7, MED10, TUBE1, ABCC1, DNAAF10, GNE, ADAM9, VPS52, RFXANK, EGFLAM, ZFP36,
ARL4C, STK33, SH3GLB2, MAN1A2, ARHGAP6, CYCS, NR4A1, TACC1, DNAL1, NIPAL1, CDK5RAP3, PRDM1, H1-0, CACNB2, PTPRZ1, ZSCAN29, LRRC34, RAP2C, ZEB2, IFT140, DAP3, TEAD4, SLC25A34, PPP3CA, HSD17B12,
PLD1, TMEM238, ITGA5, MAPK6, WWC1, HDAC10, HNRNPH3, IFT172, AK9, FAM81B, EIF4G1, OIP5, TADA2B, ENO4, AHI1, SPRY2, SLMAP, SLC39A9, GALNT5, TEKT2, BCL7B, NHSL2, CDK13, AMOT, IGSF9B,
MPRIP, CERT1, PARD6B, STIMATE, ANKFN1, DLL1, RBBP8, WDR88, SETDB2, ATP2A3, SYF2, PIK3R6, FBRS, GMPPA, TXNDC5, CCDC146, TRPV6, CHD2, AVPR2, HERC1, MCC, CHMP1A, LRTOMT, SOWAHA, ARFGAP3,
SSTR5, GRB10, CEP68, BMAL2, IFT80, TRPV5, POC1B-GALNT4, LTBP1, SRC, PAQR5, KLHDC7A, RASSF1, DBI, MAP7, TET3, DLEC1, TMED7, PDE4DIP, UBA2, SMAD1, DNAJC27, RRP12, MICAL2, FBXO43, RIBC2,
ARL6IP1, NEK5, MEIS2, SDC4, CERKL, FAM174A, MREG, ADORA2A, PELO, ADARB1, LRRC63, AP4E1, VAV2, WNT6, FGD6, MALT1, RP1, CCDC12, CXADR, SESN3, ITGB3, DNAH3, PLOD3, PTGR3, GLI2,
CHKA, ARHGAP45, CTC1, TIAM1, IFFO2, CDC25B, FAIM, LRRC9, CNPY2, DISP1, SYT7, ADRA2C, NAA30, RSPH3, KCNK1, CNNM4, ZFAND5, ODAD2, PNKD, ZFYVE28, RAB3A, SKIC3, NSG2, MVB12B, TMEM203,
SSX2IP, TENT5C, TMBIM1, PALLD, PTPN12, PDP2, TIAL1, HSPG2, AP3B2, FGFR1, AIFM3, PPP4R3B, ANXA2P2, LPCAT3, SESTD1, KDM5B, DNAL4, LIPA, CXCL12, RNF224, SLC17A9, CCDC63, NTN3, FNDC3B, TOMT,
DCDC2B, GORAB, PLEKHA7, LMCD1, USP42, RND3, CHCHD4, RELL2, MEST, LCP1, CARS1, TRMT6, NCOA1, ZMYND10, RGS12, GMPR2, CYP27A1, PIP5KL1, RAD54B, ATP11A, EGLN3, ATP13A4, CCDC39, MBIP, MOK,
TGIF1, LAYN, SRSF7, IGF1R, SH3GL1, SRRM2, ZNF585B, CLPP, ELMOD2, EFCC1, USP43, ACSL1, C1D, HSF1, IRF2BPL, DENND5B, HS6ST1, SLC35D4, ETV1, EIF2AK1, MVP, LRRC73, VWA3A, FNBP1, PFKFB3,
LARP1, MYCBP, PTCH2, ARRDC3, CCDC102A, RBL2, SPEF1, NUBP2, HDX, HAND2, USP1, SPRY1, CDC25C, RABGAP1L, SLC4A1, TFIP11, DYNC2I1, SOWAHB, UBA5, RNFT1, SLC30A6, MROH1, SH3RF1, SPATA18, DNAH7,
ELMOD3, SLC22A23, BIRC7, HSPH1, MAST3, NFE2L2, PPA2, TRIM65, MID1IP1, TMEM209, CCDC15, ADCK5, EPHX1, RASSF8, PRR11, PRKCA, PEMT, SPATA13, MLLT3, PPARGC1A, POLR2K, GRB7, TTC21A, TMC5, SEMA5B,
UBP1, BMP3, EHBP1, ABCA3, SCN5A, ARID3C, DDIT4, MMP14, MEX3B, PNPLA3, DNAJB14, MORN3, TRARG1, FBXL13, PDE4C, NME5, BLM, DNAI7, RBMS2, WASHC5, DCDC2, MFAP3L, TRIM13, ZNRF1, CFAP45,
TXLNA, SCNN1G, CIC, SOD3, TIMCC, KLHL36, LMTK1, WDR19, COL18A1, GLB1L2, LPGAT1, STK16, CCT2, PDIA6, RER1, MCRIP1, GALNT4, SNX31, A2M, SEMA6A, WDR49, MRPL1, UPF1, LTN1, PRKCB,
AXDND1, CIBAR2, PKP2, ADCY6, RAB28, FAM161A, TSPAN4, TEX9, SLC27A2, CROCC, DENND2B, BAHD1, RNF223, CERS3, DRC7, HS2ST1, TTC6, LRRC61, PRDM14, ERI1, ABLIM1, AGR2, CCNA1, EFCAB7, NRG1,
BECN1, TMEM67, BBS4, BIN3, FAM50A, LRRC23, P3H3, SPSB3, KIAA1191, FBRSL1, PLEKHA6, KMT2E, RIBC1, TTLL5, CARTPT, RGS2, CFAP184, KLHL25, ABCC5, FDPS, DAG1, EFHC1, PM20D1, PDGFRA, SP7,
GSE1, ETAA1, TTLL7, EEIG1, RSPH10B, UBE3C, ODAD3, FAM76B, PHLDB3, COL9A3, S1PR2, PTPRD, CDKL4, ITGB6, ITPRIP, DLX3, WEE1, ZBTB21, FAM169A, TTC7A, ACAP3, MEIS1, SLIT2, LAMA5, RBM26,
ANKRD45, KIF1B, EIF4E2, ACY3, ZC3H3, CCDC78, ZC2HC1A, SPAG17, NEXN, DNAAF11, PLCB4, TCTN3, VWA3B, PLK3, SLC41A2, PHF5A, PTP4A1, UNC119, CACNB1, SCLT1, KIAA0513, LDLR, TBC1D7, IQSEC2, POLR2M,
TTLL9, HADHA, ESYT3, IFT88, SHANK2, VASN, SPRED1, CFAP70, CELF3, PRR5, SLC2A1, RNF32, WNT3, SPINT1, FGD3, REC8, STIP1, POF1B, KIF1C, NKX2-3, TUT4, LPIN2, GPR37, DNAH8, WTIP,
PYGO2, ZNF593, ZBED4, ANK3, GCOM1, CCDC83, DVL3, SPEF2, PIM3, LRRC58, TMEM185A, IRF3, EFCAB5, CARD11, SYNE2, KAZN, EPHB3, SACK1A, SPHK1, FGR, ELMO1, SERPINI1, ALDH4A1, SIX2, FAM184A,
FES, AKR1B1, EPB41L4A, NCAM1, COQ8B, DLX4, KLHL22, DKK1, MTMR11, ANXA9, DIS3L2, PSIP1, FIGN, ZNF346, SCUBE2, ULK2, FOXC1, NUFIP1, GPCPD1, GRAMD4, DUSP5, DLGAP5, WNK1, TMEM38B, PLEKHM2,
AK1, ABCA5, JUN, ROPN1L, GAS2L2, TMCO1, ENOX1, CFAP36, AGBL2, HK2, DCTN4, SPECC1L, KIAA1217, NFIL3, PTPN6, C1GALT1C1, DPP9, ETV3, JMY, SLC25A29, TIPE2, SLC35D2, MRPL45, MYT1, HIPK3,
MYOF, RIMS2, ANKS3, ZNF654, CEP164, CC2D2A, KCNRG, P3H2, DNAAF1, GPANK1, CYB5B, PDE9A, DNAH5, SACK1G, MGAT4A, ELOA, SORT1, ARPC1A, DPY19L3, PLXNA3, SANBR, MSI1, DEAF1, TIPE3, LYSMD4,
PEAK1, GBA2, USP2, MTF1, SH3TC2, DYNLT5, CPSF7, MYCBPAP, TRIM45, SLC4A7, ANXA2, NPHP4, USP53, EBP, MEGF8, ANTKMT, DIMT1, KATNAL2, TTC39B, ATG9B, TRPM4, PIF1, USP25, EPHB1, SACK1D,
NCAPG, CREBZF, DRC2, LRRC46, LRRC71, ASB7, RPGRIP1L, EFHC2, CNTRL, GALNT7, FRMD4A, SIK2, TTC9C, FHDC1, LYPD6B, EPHA2, HMG20B, ANKRD35, HCFC1, ADAMTS12, NOTCH2, NXN, KIF22, ARID1B, EVPL,
UGCG, GAB3, CAPN13, NWD1, KLF13

Gene set: PMC3889689-elife01439s001.xls-RFX2 Rnaseq Chip DirectDE final-GeneName RFX2
Study: PMC3889689
